# hepatic encephalopathy

Organism: Homo sapiens
Source: Rat Genome Database disease ontology annotations
Evidence codes: EXP inferred from experiment; IEP expression pattern; ISO sequence orthology

A brain disease that is characterized by loss of brain function, the occurrence of confusion, altered level of consciousness, and coma that results when the liver is unable to remove toxins from the blood.

Genes annotated directly (25):
- S100B (S100 calcium binding protein B): EXP from CTD PMID:34792689
- NOS1 (nitric oxide synthase 1): EXP from CTD PMID:10206825; ISO PMID:17083474; ISO PMID:19763802
- LTA (lymphotoxin alpha): EXP from CTD PMID:9696492
- NOS2 (nitric oxide synthase 2): ISO PMID:19763802
- GABRG2 (gamma-aminobutyric acid type A receptor subunit gamma2): EXP from CTD PMID:15929193; ISO PMID:15929193
- MAOB (monoamine oxidase B): EXP from CTD PMID:10564534
- HMOX1 (heme oxygenase 1): treatment, ISO PMID:23670786
- CCL2 (C-C motif chemokine ligand 2): ISO PMID:29518527
- OPRM1 (opioid receptor mu 1): EXP from CTD PMID:11991257
- GABRA1 (gamma-aminobutyric acid type A receptor subunit alpha1): EXP from CTD PMID:15929193; ISO PMID:15929193
- GLUL (glutamate-ammonia ligase): EXP from CTD PMID:10564534
- TGFB1 (transforming growth factor beta 1): treatment, ISO PMID:30940161
- GC (GC vitamin D binding protein): EXP from CTD PMID:11510020; IEP PMID:11521994
- TNF (tumor necrosis factor): EXP from CTD PMID:16338762
- GRIA1 (glutamate ionotropic receptor AMPA type subunit 1): ISO PMID:19450629
- GABRB1 (gamma-aminobutyric acid type A receptor subunit beta1): EXP from CTD PMID:15929193; ISO PMID:15929193
- GLUD1 (glutamate dehydrogenase 1): ISO PMID:2903433
- PRKDC (protein kinase, DNA-activated, catalytic subunit): EXP from CTD PMID:21224054
- INSR (insulin receptor): ISO PMID:28505381
- TSPO (translocator protein): EXP from CTD PMID:10206825
- G6PD (glucose-6-phosphate dehydrogenase): ISO PMID:20405262
- MAOA (monoamine oxidase A): EXP from CTD PMID:10206825
- PTGS1 (prostaglandin-endoperoxide synthase 1): ISO PMID:21575628
- HIF1A (hypoxia inducible factor 1 subunit alpha): ISO PMID:24382264
- EPOR (erythropoietin receptor): ISO PMID:24382264

Further genes annotated to more specific terms (9):
- MRPS22 (mitochondrial ribosomal protein S22)
- GFM1 (G elongation factor mitochondrial 1)
- MPV17 (mitochondrial inner membrane protein MPV17)
- MRPL44 (mitochondrial ribosomal protein L44)
- GFM2 (GTP dependent ribosome recycling factor mitochondrial GFM2)
- VARS2 (valyl-tRNA synthetase 2, mitochondrial)
- DGUOK (deoxyguanosine kinase)
- TFAM (transcription factor A, mitochondrial)
- NARS2 (asparaginyl-tRNA synthetase 2, mitochondrial)

Identifier: DOID:13413
Synonyms: Fulminant Hepatic Failure with Cerebral Edema; Hepatic Stupor; Hepatocerebral Encephalopathy; Portal Systemic Encephalopathy; portosystemic encephalopathy
Parent terms: is a syndrome; is a Metabolic Brain Diseases; is a Liver Failure; is a brain disease
Child terms with annotated genes: mitochondrial DNA depletion syndrome 3 (2); mitochondrial DNA depletion syndrome 15 (1); combined oxidative phosphorylation deficiency 1 (6)
